Age-Related Macular Degeneration
Homo sapiens, miEAA, HMDD precursor

microRNAs (7):
- hsa-mir-126
- hsa-mir-150
- hsa-mir-155
- hsa-mir-17
- hsa-mir-184
- hsa-mir-340
- hsa-mir-93
